GO term: replication fork processing
Species: Xenopus tropicalis
Database: Gene Ontology annotations
Description: The process in which a DNA replication fork that has stalled is restored to a functional state and replication is restarted. The stalling may be due to DNA damage, DNA secondary structure, bound proteins, dNTP shortage, or other causes.
Identifier: GO:0031297
Synonyms: collapsed replication fork processing; recovery from replication fork arrest; recovery from replication fork stalling
Parent terms: is a DNA-templated DNA replication maintenance of fidelity
Child terms with annotated genes: replication fork reversal (1); DNA strand resection involved in replication fork processing (1); mitotic recombination-dependent replication fork processing (1)
Aspect: biological process
Evidence codes: IBA biological aspect of ancestor; IEA electronic annotation; ISS sequence or structural similarity

Genes annotated directly (5):
- donson (downstream neighbor of SON): acts upstream of or within, ISS
- fbh1 (F-box DNA helicase 1): acts upstream of or within, IEA | involved in, IBA
- mms22l (MMS22 like, DNA repair protein): acts upstream of or within, IEA | involved in, IBA
- mus81 (MUS81 structure-specific endonuclease subunit): acts upstream of or within, IEA
- tipin (timeless interacting protein): acts upstream of or within, IEA

Genes annotated directly: involved in, IBA (10):
cenps, cenpx, eme1, eme2, etaa1, LOC101735078, smarcal1, tonsl, traip, zranb3

Further genes annotated to more specific terms (3):
dna2, rad50, rad51
